# oxidative dna demethylation

Organism: Homo sapiens
Source: Harmonizome dataset GO Biological Process Annotations 2015
Set type: biological process

Removal of the methyl group from one or more nucleotides within a DNA molecule involving the oxidation (i.e. electron loss) of one or more atoms. (Gene Ontology, GO_0035511)

Genes (7):
FTO, TET3, TET2, ALKBH2, TET1, TDG, ALKBH3

Link: http://amigo.geneontology.org/amigo/term/GO:0035511
